# rRNA (adenine) methyltransferase activity

Organism: Arabidopsis thaliana
Source: Gene Ontology annotations
Aspect: molecular function
Evidence codes: IMP mutant phenotype

Catalysis of the reaction: S-adenosyl-L-methionine + rRNA = S-adenosyl-L-homocysteine + rRNA containing methyladenine.

Genes annotated directly (1):
- AT5G02645 (ncRNA): enables, IMP PMID:36005862

Further genes annotated to more specific terms (4):
DIM1B, AT5G40530, PFC1, DIM1A

Identifier: GO:0016433
Parent terms: is a rRNA methyltransferase activity
Child terms with annotated genes: rRNA (adenine-N6,N6-)-dimethyltransferase activity (3); rRNA (adenine-N1-)-methyltransferase activity (1)
